Transcription factor: SOX5 (SRY-box transcription factor 5)
Species: Homo sapiens
Database: ChEA3 tissue library, upper GI
Content: genes co-expressed with the factor in samples of this tissue

Co-expressed genes (300):
ZNF815P FNIP2 NKAIN3 AP000705.8 FRG1EP GRM4 BTNL2 MTND1P22 GEMIN8 TIGD1 RP11-1070B7.3 SETD4 PPP1R14B UTP3 PRICKLE3 FIGNL1 ITGA11 RPS20P14 RP11-206L10.8 AC105339.1 RAB40C JADE1 ANKMY1 FRG1DP DISP1
COG8 TOMM6 SLC4A3 RP11-324H7.1 CRYZL1 GNA12 EXOSC3 RP11-333E13.2 RP11-305M3.2 VIM PDF THRB C11orf65 RANGRF AC009961.2 RP11-345P4.6 MROH8 AC004076.7 TSPYL3 MAP3K3 KRABD2 PDZK1 MCRS1 SLC39A8 HOXB5
XYLB ADGRG4 LIPE RRAS ZNF699 DOHH EPB41L5 IL19 HAUS3 PABPC1P1 SLC9D1 KRT26 SPINK9 RP11-365F18.3 AC022210.2 ZNF670-ZNF695 PTRHD1 RP11-274B21.3 MCPH1 MOSPD3 TOMM20L ZNF718 TYK2 DEPDC5 RP11-834C11.7
BTN2A3P ZNF607 CPNE5 ZDHHC15 SGSM3 AIRE NDUFAF1 CHLSN IGDCC3 B9D2 FXN DYNC2LI1 CLEC11A HOXB7 THYN1 CMSS1 NDE1P2 TVP23A CLDN11 NNT NHLRC3 ZFP82 RPL34P31 SPATA33 ZMYND10
RPS23P1 ADIPOQ HSD17B11 CBFA2T3 AKR7L DLEU1 IPCEF1 HSP90AB4P KANSL2 TMED4 PCDHB12 RPL17P19 HIC2 EXOC4 PPP1R27 TTC23 INTS6L RP11-465B22.3 POMC FRZB DHFR2 MCMDC2 DMAC2 TMEM126B THG1L
CHIA AC140076.1 AP1B1P1 AC009133.22 RPSAP70 NRAS LILRB1 LRRC25 LSM12 MATN2 DEFB124 GRWD1 UBE2E2 RPS5 PCDHGA2 GEMIN6 RGL1 VEZF1 FKBP9 AMZ2P1 PRICKLE4 PPIL3 NAGA SAP130 BCL11A
LRRC37A5P KCND3 RP11-255B23.1 TPTE2P3 CEACAMP3 OR4K11P ZIM2 XKR6 OPN5 SLC49A3 ABHD12B NAA11 RP11-40B20.1 TDRD12 GNPAT SLC35G6 RP11-531F16.3 KLRA1P AIG1 BRD3 TCF24 GABRG3 FAM217B ZNF93 RP11-249L12.1
MRI1 TMEM39B GASK1B LATS1 ZNF470 TACO1 RPS15AP10 KCNT2 XK TRIM9 USP38 GJD4 FDX1 AC141586.5 CALHM2 SOX12 RHBDL2 CLEC3A ATXN3 HSPA12B BCLAF3 SLC9A1 LRRC27 GPRASP1 NOX3
PRKAG1 CXorf38 DAQB-143M3.10 KCNE1 TNRC6C PML STXBP6 RPS6KL1 CTD-2312P21.1 COQ10B B3GLCT RP3-476K8.4 SLC38A5 CATSPERG SHC1P2 FXYD7 ZNF16 NDUFS8 RP11-15E18.5 GTF2IP20 ADH4 EFCAB13 METTL22 CCDC57 RP4-800G7.2
NRIP1 GADL1 DGKB IGF2BP2 CAMK2G NDUFS3 RPL34P18 COLEC12 SELENOK ZNF671 RP11-114G11.3 TUBE1 RAB30 SPCS2 ST13 TLE2 BBS4 BHMT2 EEF1GP2 BEND5 SNRPEP4 IL3 TPM4P1 RP11-96L14.7 ZSCAN23
RP11-366M4.2 PUS7L C4orf17 IRAG1 EPG5 TEX264 RWDD2B HTRA1 NHSL1 NPM1P36 ABCA9 TMEM33 SHROOM4 RIMS2 AP5S1 ANOS1 MRPL52 COX17 TBC1D7 GPX1 FAM153CP SUPT20H EVI5 NEMP2 RFLNA
MACROH2A2 H3P4 PCDHB19P RYR3 INO80D NFATC1 DOCK7 RPL23AP8 ADCY10P1 RP11-318A15.7 MAP1S BCORP1 CENPC SUPV3L1 ESF1 RP11-959F10.5 CHCHD4 HAGH PKDCC TPTE2P2 RP11-119H12.1 POGLUT2 COP1 SYNE4 AC019097.7
